microRNA set: 42070
Species: Homo sapiens
Database: miEAA, NPInter mature

microRNAs (35):
- hsa-miR-106a-3p
- hsa-miR-106b-3p
- hsa-miR-129-5p
- hsa-miR-133b
- hsa-miR-139-3p
- hsa-miR-141-3p
- hsa-miR-154-3p
- hsa-miR-182-3p
- hsa-miR-196b-3p
- hsa-miR-200a-5p
- hsa-miR-20b-3p
- hsa-miR-296-3p
- hsa-miR-302a-3p
- hsa-miR-302b-3p
- hsa-miR-302d-3p
- hsa-miR-302e
- hsa-miR-335-3p
- hsa-miR-372-3p
- hsa-miR-373-3p
- hsa-miR-433-3p
- hsa-miR-4458
- hsa-miR-4500
- hsa-miR-452-3p
- hsa-miR-487a-3p
- hsa-miR-493-5p
- hsa-miR-519d-3p
- hsa-miR-520a-5p
- hsa-miR-520b-3p
- hsa-miR-520c-3p
- hsa-miR-520d-5p
- hsa-miR-520e-3p
- hsa-miR-520f-3p
- hsa-miR-526b-3p
- hsa-miR-582-3p
- hsa-miR-93-3p
